Structure: DA2
Species: Caenorhabditis elegans
Database: Alliance of Genome Resources curated wild-type expression
Description: Ventral cord motor neurons, innervate dorsal muscles
Identifier: WBbt:0004869
Parent terms: is a DA neuron; is a ventral cord neuron

Genes expressed here (35):
- ceh-44 (Homeobox protein cut-like ceh-44): (L4 larva Ce, expression assay) PMID:32814896
- ceh-13 (Homeobox protein ceh-13): (L4 larva Ce, in situ reporter) PMID:32814896
- zfh-2 (Zinc Finger and Homeobox;Zinc finger homeobox protein 4;Zinc finger protein): (L4 larva Ce, expression assay) PMID:32814896
- ceh-88 (Homeobox domain-containing protein): (L4 larva Ce, in situ reporter) PMID:32814896
- unc-62 (Homeobox protein unc-62): (L4 larva Ce, in situ reporter) PMID:32814896
- nsy-7 (Transcription factor nsy-7): (L4 larva Ce, in situ reporter) PMID:32814896
- ceh-30 (Homeobox protein ceh-30): (L4 larva Ce, in situ reporter) PMID:32814896
- ceh-39 (Homeobox protein ceh-39): (L4 larva Ce, in situ reporter) PMID:32814896
- unc-3 (Transcription factor unc-3): (Nematoda Life Stage, expression assay) PMID:31902393
- unc-4 (Homeobox protein unc-4): (L4 larva Ce, expression assay) PMID:32814896
- ace-2 (Carboxylic ester hydrolase): (Nematoda Life Stage, in situ reporter) PMID:26705699
- cnd-1 (Neurogenic differentiation factor 1): (Nematoda Life Stage, in situ reporter) PMID:32601060
- ceh-38 (Homeobox protein ceh-38;One cut domain family member): (L4 larva Ce, in situ reporter) PMID:32814896
- lin-41 (Protein lin-41): (Nematoda Life Stage, expression assay) PMID:35622497
- cfi-1 (AT-rich interactive domain-containing protein cfi-1): (Nematoda Life Stage, in situ reporter) PMID:28677525
- crim-1 (Cysteine-rich motor neuron 1 protein;Cysteine-rich motor neuron 1 protein-like): (Nematoda Life Stage, in situ reporter) PMID:17869238
- unc-8 (Degenerin unc-8): (Nematoda Life Stage, in situ reporter) PMID:33378642
- unc-53 (Adapter protein unc-53;Calponin-homology (CH) domain-containing protein): (Nematoda Life Stage, in situ reporter) PMID:12091307
- cho-1 (High-affinity choline transporter 1): (Nematoda Life Stage, in situ reporter) PMID:26705699
- ceh-100 (Homeobox domain-containing protein): (L4 larva Ce, expression assay) PMID:32814896
- ceh-48 (One cut domain family member): (L4 larva Ce, in situ reporter) PMID:32814896
- exc-7 (RRM domain-containing protein): (newly molted young adult hermaphrodite Ce, expression assay) PMID:32550450
- lin-39 (Homeobox protein lin-39): (Nematoda Life Stage, expression assay) PMID:31902393; (Nematoda Life Stage, in situ reporter) PMID:35226663; 1 more
- coq-8 (Atypical kinase coq-8, mitochondrial): (Nematoda Life Stage, in situ reporter) PMID:16412698
- ceh-41 (Homeobox domain-containing protein): (L4 larva Ce, in situ reporter) PMID:32814896
- ceh-82 (Homeobox domain-containing protein): (L4 larva Ce, in situ reporter) PMID:32814896
- ceh-74 (Homeobox domain-containing protein): (L4 larva Ce, in situ reporter) PMID:32814896
- acr-2 (Acetylcholine receptor subunit beta-type acr-2): (Nematoda Life Stage, in situ reporter) PMID:33378642
- ceh-18 (Homeobox protein ceh-18;POU domain protein): (L4 larva Ce, in situ reporter) PMID:32814896
- ceh-20 (Homeobox protein ceh-20): (L4 larva Ce, expression assay) PMID:32814896
- ceh-21 (Homeobox protein ceh-21): (L4 larva Ce, in situ reporter) PMID:32814896
- unc-129 (BMP-like protein unc-129): (larva Ce, in situ reporter) PMID:28677525; (Nematoda Life Stage, in situ reporter) PMID:9685266; 2 more
- ceh-58 (Homeobox domain-containing protein): (L4 larva Ce, expression assay) PMID:32814896
- ceh-89 (Homeodomain-only protein): (L4 larva Ce, expression assay) PMID:32814896
- unc-17 (Vesicular acetylcholine transporter unc-17): (Nematoda Life Stage, in situ reporter) PMID:26705699
